Organism: Homo sapiens
Source: GenCC gene-disease validity submissions

Genes (2):
- NPC2 (NPC intracellular cholesterol transporter 2): supportive (autosomal recessive, Orphanet) PMID:20301473
- NPC1 (NPC intracellular cholesterol transporter 1): supportive (autosomal recessive, Orphanet) PMID:20301473

Disease: Niemann-Pick disease type C, adult neurologic onset
Identifier: MONDO:0016310
